Disease: short stature, impaired intellectual development, microcephaly, hypotonia, and ocular anomalies
Species: Homo sapiens
Database: GenCC gene-disease validity submissions
Identifier: MONDO:0859198

Genes (1):
- ZNF407 (zinc finger protein 407): limited (autosomal recessive, Ambry Genetics); strong (autosomal recessive, Labcorp Genetics (formerly Invitae)) PMID:23195952 PMID:24907849; limited (autosomal recessive, G2P) PMID:24907849 PMID:32737394; moderate (autosomal dominant, PanelApp Australia) PMID:23195952 PMID:24907849; 1 more
